Organism: Homo sapiens
Source: Probes & Drugs

Targets (7):
- RORC (RAR related orphan receptor C): biochemical pActivity 6.8
- PF3D7_1443900: biochemical pActivity 5.08
- OPRK1 (opioid receptor kappa 1): biochemical pActivity 5.67
- CAWG_05553: cellular pActivity 5.39
- GAA (alpha glucosidase): biochemical pActivity 4.3
- NPC1 (NPC intracellular cholesterol transporter 1): biochemical pActivity 5.7
- HSP90AA1 (heat shock protein 90 alpha family class A member 1): biochemical pActivity 5.18

Compound: PD230000
